GaMG cell
Homo sapiens, Enrichr library Tissue Protein Expression from ProteomicsDB

Set type: proteins with high abundance in a cell line or tissue by mass spectrometry
Resource: https://www.proteomicsdb.org/

Genes (301):
STK40, FAM50B, PCDHGB2, ZNF10, MED7, PGBD3, PPP2R3B, YIPF1, BTBD2, CENATAC, PKD1L3, ZNF20, ZP3, DNER, KCTD4, SLC45A2, SYT11, GOLGA6L6, KLHL4, ADGRB1, FRMD3, PRR9, PIGZ, PLEKHG6, ODAD1,
C8orf48, ILDR2, XRRA1, RNF130, FSCN2, CSGALNACT1, CXXC5, PLEKHN1, HSF2BP, MAP1LC3C, TMEM129, RHOBTB1, ZNF473, LHFPL6, GPR101, POLM, NR1H2, STX1B, FAM221A, NANOGNB, LAPTM4A, RGS20, SLC14A1, GRIN2A, SETD9,
TRIM31, WNT5B, LRRTM1, MKRN1, DNAJB9, BFAR, DNAI3, FLVCR2, SRD5A1, TYRP1, DNAAF9, SLC35B4, TSGA13, CNKSR3, FIGN, KIF12, TMEM267, MYOT, UNC13C, ZNF583, KCTD17, TNFRSF10D, ALPP, CYP3A43, NRG1,
TCTN1, HYAL2, DYNLT5, CLIP4, FOSB, KICS2, ZNF655, MKS1, TMEM51, KLHL5, C1QTNF6, FTHL17, TMEM176A, LIPG, ZNF395, SYCE2, STARD4, SHISA4, SLC4A11, SLC22A23, ATP1B4, RNF145, CHIC2, SYT15, SNX21,
NPR2, KAT2B, ANKRD13C-DT, ZC3H11D, ATAT1, KCNK2, MACROD2, STOML1, ZIC2, SGO2, EPHX3, NETO2, CIBAR1, KLHL21, NFE2L1, PEX11A, KLHDC7A, TUBG2, PDX1, TCHP, RUNX2, TBC1D19, CACNG3, KRT26, TEX9,
DCAF4L2, GABRA5, TM2D1, DENND2A, TM4SF20, FBXW8, AK7, ST6GALNAC5, DUSP8, FAM163A, ANXA2P2, ARHGEF3, SLC7A14, TCTA, PLAC8, CYB5D2, XKR6, SLC25A18, MKRN4P, CD83, RCAN2, TRAF1, MTCL3, COL20A1, CDK11A,
MRFAP1L1, ENTPD4, HRH1, KLF9, WSCD2, ANKRD13C, HERC2P3, KLHDC1, EDAR, MAGEA6, ZNF222, PAPOLB, PMS2P1, ATG10, SPANXB1, LRRC17, CDNF, LRRC28, SPTLC3, ADAMTS12, USP27X, TSBP1, DPY19L4, F2R, KRCC1,
FBXL16, DHX58, CRISPLD2, B3GNT5, SERPINA2, VSTM4, LSM10, RNF24, RASL11B, ZNF425, FAM219A, MFHAS1, RASGRP4, PIGC, SLC14A2, FPR1, FEZ1, TBX10, CT47A1, TRPM5, TRIM55, IL13RA1, SLC22A17, ZNF701, SLC9A8,
ZNF570, SOX30, ZMYND15, RGS12, GRHL3, FCRL3, IFI6, MID2, ARRDC3, DUSP7, PLEKHM1, DLGAP1, GDF9, TIE1, GTF2H2, TEX29, MMEL1, MILR1, FBXL17, NPVF, DHRS4L1, FIBIN, PLEKHM3, LY96, GHRH,
ARSD, FOXJ2, C4orf50, SCGB1C1, ZBTB32, BHLHE40, WBP1, ZDHHC21, CYP2F1, SV2B, AQP11, DGKI, NACA4P, LRRTM2, ATG4A, TBC1D14, GPR176, SAMD11, DCUN1D2, GJC1, IL6, CDC25A, ZAN, CHST11, RAB9B,
DAZL, FBXL2, RETREG1, HHIPL2, BCAS4, KCNB1, CBX7, SLC25A38, MAGEA12, LGR4, BMP10, SLC36A4, SLC22A4, IFFO1, RWDD3, WDR97, GOT1L1, GPR173, HOXB8, RASSF4, PCBP3, DSPP, PLEKHA8, SLC1A1, CPEB2,
MTCP1, OR5G3, CTAG1A, DNTT, NAPEPLD, SEMA3G, ANGEL1, BTBD19, NKX1-2, HECW1, FHDC1, CEACAM18, ARL4C, GAS1, SLC39A13, GXYLT2, HACD4, CSMD3, ZDHHC4, OR5AC1, TNFSF11, CYB561D1, NLRP9, SH3RF2, CLCN4,
APOL5
